Organism: Mus musculus
Source: RegNetwork

Targets (277):
Tubgcp5, Arih1, Tns1, Eif4enif1, Pcsk5, Zfyve16, Gabrb3, Anp32a, Hnrnph1, Grin2b, Tbc1d23, Tex55, Pygo1, Sgk3, Etf1, Plaat3, Nebl, Slc1a2, Ppp2r5c, Tceal9, Mbtps2, BC013529, Adam9, Svil, Ncam2,
Ptprg, St8sia1, Zfp729a, Snap91, Zfp831, Nrxn1, Gabrq, Zfp462, Fut9, Tcerg1, Fcer1a, Fcrla, Trim37, Steap3, Mras, Zbtb43, Atl1, Pdp1, Larp4, Ormdl2, Dlk1, Srsf2, Swap70, Zfp36l1, Uty,
Birc6, Ssxb13, Slc26a6, Cabs1, Vldlr, Lpl, Odz2, C77370, Kif2a, Rnf220, Elavl4, Arl5a, Fezf1, Glcci1, Slco3a1, Snrpb, Ankrd44, Dnm3, Catsperg1, Gfra2, Trf, Dlgap1, Fbxo28, Smoc2, Eloa,
Nrf1, Slc8a1, Cept1, Aff4, Gk, Fyb1, Slc24a2, Nup37, Fkbp4, Hecw1, Eif5b, Ntrk3, Gm5168, Tulp4, Arhgap44, Vegfa, Sip1, Ssxb1, Rfx3, Slc10a7, Creb1, Elfn1, Hsf1, Abhd3, Tfap2b,
Pcdh8, Klhl29, Phtf1, Atg5, Slco1b2, Lamp2, Arhgef9, Zfyve26, Ypel3, Inpp4a, Jmjd1c, Prmt8, Mmp20, Hivep2, Bcl2, Azin1, Defb43, Rbp4, Maml2, Mapk6, Uck2, Synj1, Gbp7, Fmn1, Zc3h7b,
Qrich1, Srgap3, Iars1, Top2b, Picalm, Cend1, Grin3b, Acp3, Htr2c, Usp25, Mast1, Lcorl, Bcl11b, Tbx18, Ppp4r2, Insm1, Npas3, Cyria, 1700010I14Rik, Mmrn1, Oxgr1, Tcf7l2, Dusp16, Epc1, Pced1a,
Crebrf, Cpne3, Cisd1, Sarnp, Kcnh5, Nin, Mctp2, Tmc2, Cdh11, Nsd2, Pcolce2, Gjb6, Tnrc6b, Dnajb12, Cpn1, 2010106E10Rik, Mamdc2, Atrn, Prlr, A330008L17Rik, Ceacam20, Psme3, Pitpnc1, Plcb1, Mycbp,
Ttc39a, Mef2a, Slc1a6, Scn8a, Adamtsl3, Fndc3b, Dhx9, Sv2a, Megf11, Dbc1, Bach1, Dcx, Kdf1, Pnrc1, Olfm3, Wbp1, Serpina3a, Pla2g4a, Mef2c, Lcn10, Stpg2, Etv5, Dbf4, Armc8, Col4a3,
Ssxb10, Trappc6b, Mtrex, Ctnnd2, Cdk13, Dennd4a, Ypel5, Slc35d3, Ibtk, Selenof, Sipa1l2, Zswim6, Camkk1, Ankrd37, Cul5, Ccser1, Prrg2, R3hdm2, Lrrc42, Ssxb2, Ssbp2, Ccdc50, Slmap, Nufip2, Irag1,
Cdk8, Msh6, Chic1, Pcbd2, Ott, Gabpb2, Papola, Lrrc40, Dnmt3a, Gpr6, Gnaq, Ash1l, Cttnbp2, Krit1, Arhgap26, Itpr1, Sema3a, Fam110b, Amotl1, Itgb1bp1, Prkaa2, Gabrb2, Rrad, Epb41l1, Nup58,
Cadm2, Mllt3, Thap1, Pbx3, Slc20a2, Lrch1, St18, Prps2, Cdc14a, Zfhx3, Clec4d, Celf2, Fyn, Stxbp5l, Pik3c2a, Myo9a, Prl8a6, Zbtb39, Alg5, Fhod3, Pus7, Tsc22d3, A930018P22Rik, Rnf214, Spata24,
Crb1, Arrdc3

Regulator: mmu-miR-297b-5p
